Organism: Escherichia coli K-12
Source: Gene Ontology annotations
Aspect: molecular function
Evidence codes: IDA direct assay

Genes annotated directly (1):
- MadA: enables, IDA PMID:34801557

GO term: malonyl-CoA decarboxylase activity
Catalysis of the reaction: malonyl-CoA = acetyl-CoA + CO2.
Identifier: GO:0050080
Parent terms: is a carboxy-lyase activity
